Organism: Homo sapiens
Source: miEAA, NPInter mature

microRNAs (128):
hsa-miR-379-3p, hsa-miR-3143, hsa-miR-199a-3p, hsa-miR-7-2-3p, hsa-miR-548c-3p, hsa-miR-590-3p, hsa-miR-33b-3p, hsa-miR-3121-3p, hsa-miR-655-3p, hsa-miR-589-3p, hsa-miR-454-3p, hsa-miR-4295, hsa-miR-2052, hsa-miR-30d-3p, hsa-miR-3151-5p, hsa-miR-3129-5p, hsa-miR-500a-3p, hsa-miR-548n, hsa-miR-205-3p, hsa-miR-548i, hsa-miR-411-3p, hsa-miR-496, hsa-miR-34a-3p, hsa-miR-888-3p, hsa-miR-4282,
hsa-miR-649, hsa-miR-192-3p, hsa-miR-7-1-3p, hsa-miR-489-3p, hsa-miR-30e-3p, hsa-miR-143-3p, hsa-miR-32-3p, hsa-miR-4253, hsa-miR-627-5p, hsa-miR-1255b-5p, hsa-miR-559, hsa-miR-1255a, hsa-miR-29b-2-5p, hsa-miR-515-3p, hsa-miR-130a-3p, hsa-miR-186-3p, hsa-miR-193b-3p, hsa-miR-877-3p, hsa-miR-548d-3p, hsa-miR-1287-5p, hsa-miR-936, hsa-miR-101-3p, hsa-miR-3136-5p, hsa-miR-548h-5p, hsa-miR-548b-3p,
hsa-miR-650, hsa-miR-432-3p, hsa-miR-494-3p, hsa-miR-320b, hsa-miR-548w, hsa-miR-3065-3p, hsa-miR-1227-3p, hsa-miR-762, hsa-miR-1270, hsa-miR-199b-3p, hsa-miR-802, hsa-miR-3666, hsa-miR-500b-5p, hsa-miR-497-3p, hsa-miR-1236-3p, hsa-miR-630, hsa-miR-3170, hsa-miR-320d, hsa-miR-144-3p, hsa-miR-200a-3p, hsa-miR-519e-3p, hsa-miR-302c-3p, hsa-miR-20b-3p, hsa-miR-16-1-3p, hsa-miR-758-3p,
hsa-miR-26a-1-3p, hsa-miR-449b-3p, hsa-miR-1290, hsa-miR-493-3p, hsa-miR-325, hsa-miR-299-3p, hsa-miR-30a-3p, hsa-miR-29a-3p, hsa-miR-1247-5p, hsa-miR-301b-3p, hsa-miR-301a-3p, hsa-miR-582-3p, hsa-miR-139-3p, hsa-miR-1827, hsa-miR-362-3p, hsa-miR-561-3p, hsa-miR-2113, hsa-miR-151a-3p, hsa-miR-620, hsa-miR-579-3p, hsa-miR-130b-3p, hsa-miR-203a-3p, hsa-miR-4256, hsa-miR-605-5p, hsa-miR-593-3p,
hsa-miR-1304-5p, hsa-miR-548a-5p, hsa-miR-320c, hsa-miR-556-3p, hsa-miR-222-3p, hsa-miR-9-3p, hsa-miR-106a-3p, hsa-miR-335-3p, hsa-miR-491-3p, hsa-miR-421, hsa-miR-873-5p, hsa-miR-628-3p, hsa-miR-545-3p, hsa-miR-3163, hsa-miR-34b-3p, hsa-miR-548j-5p, hsa-miR-1183, hsa-miR-587, hsa-miR-26a-2-3p, hsa-miR-183-3p, hsa-miR-34c-3p, hsa-miR-501-3p, hsa-miR-320a-3p, hsa-miR-3145-3p, hsa-miR-449a,
hsa-miR-3148, hsa-miR-548t-5p, hsa-miR-4316

microRNA set: ACBD3
